Organism: Mus musculus
Source: DoRothEA, low-confidence levels D and E
Confidence scale: A (highest, curated) to E (lowest, predicted from motifs or co-expression)

Confidence D, negative mode of regulation (295):
Gabra5, Dennd2b, Unc13c, Rab31, Slc25a35, Gabrb3, Vps13a, Pcdhga3, Yeats2, Cdc16, Lrp1b, Myo7a, Errfi1, Hlcs, Usp50, Rab5a, Gdap1, Zfp738, Auts2, Sec61a1, Zfp592, Upk3a, Clic5, Fgf5, Tns3,
Zbtb44, Jmy, Plcg2, Mecom, Parvb, Plekhg5, Sfswap, Oprk1, Grm4, Cfap54, Gatm, Samd12, Figla, Epb41l5, Nek7, Naaladl2, Elp4, Tbc1d10a, Stk38l, Ss18, Hspb1, Pde4d, Itpr1, Slc25a14, Cyp4f17,
Cyp4f16, Wdr91, Nlrp12, Nmnat2, Grid2, Cd70, Usp2, Sae1, Ngef, Elf2, Gli1, Tox2, Ankrd34c, Lemd1, Csmd3, Arap1, Dgki, Slain1, Slpi, Cdkl4, Prpf31, Ppil4, Hibch, Slc25a45, Lars2,
Cttnbp2, Polr2m, Mad1l1, Unc5cl, Stat2, Ccdc175, Arhgap10, Aldh1a3, Nup205, Nbn, Asah1, Cfap65, Susd1, Pax9, Pigf, Dync1i1, Cenpe, Or6b3, Slc35e3, Slc27a1, Cobl, Septin9, Flnb, Nadsyn1, Depdc5,
Zfp827, Uhrf2, Cmtm3, Kcnk2, Arsg, Slc8a1, Dync1li2, Grip1, Chrnb4, Cldn10, Il2, Clec5a, Cdh18, Cd8a, Osbpl10, Cc2d2a, Zfp595, Or6b2, Mthfsd, Cyp4f37, Otx2, Akap13, Col27a1, Slc46a2, Spag16,
Sla2, Tpd52, Asic2, Ext2, Ildr2, Ccdc13, Ss18l2, Cntn5, Cpa6, Hdac1, Ccny, Numa1, Urod, Frmpd1, Pard3, Kif12, Ptpn9, Rnf217, Tbc1d9, Gsn, Slc22a4, Iqcg, Cabin1, Psme4, Acot9,
Trim55, Zfp953, Galk1, Ndufaf7, Smad4, Scube1, Dip2c, Ift56, Kcnma1, Eps15l1, Pear1, Or6k2, Diaph3, Nkain4, Ranbp9, Ero1b, Pgap4, Ccdc171, Ano2, Pik3r5, Fggy, Ikbkg, Cdh11, Qrich2, Plcb4,
Arhgap8, Gmcl1, Cbfa2t2, Btk, Il19, Zfp185, Inhbb, Stxbp3, D630003M21Rik, Pacs1, Ptpra, Brd9, Il5, Pop4, Qtman, Hipk4, Tspan2, Cr2, Cd8b1, Shmt1, Fcer1a, Actg2, Fmnl2, Tph1, Tcf7,
Vps37b, Nckap1, Rnf220, Il2ra, Inhba, Rad54l2, Alcam, Slc16a9, Tmem9, Snx8, Phkb, Kalrn, Ephb1, Stard13, Ivd, Chodl, Mid1, Septin7, Cyp2e1, Dync1i2, Dnali1, Mcm5, Nbas, Lrrc66, Chn2,
Dchs2, Abca13, Ccser1, Bst2, Nckap1l, Slc34a1, Scgb2a2, Tmem245, Cdk5rap3, Hsd17b11, Myo1d, Alb, Ncapd2, Atp6v1h, F13a1, Foxp2, Siglece, Slc9a7, Ugdh, Clstn2, Ank1, P4ha1, Sptbn4, Astl, Drp2,
Zscan10, Pim2, Dnah6, Zfp457, Cntnap2, Cyp4f13, Rcl1, Sumo2, Acot10, Ythdf3, Trib1, Gins4, Msra, Fryl, Ctla4, Sgcz, Rho, Krt78, Cdk6, Or6b2b, Cybb, Jsrp1, Rp1, Golga3, Tfcp2l1,
Tekt5, Diaph2, Stx1b, Spag9, Adam28, Capn1, Wscd1, Efcab3, Ptk2b, Otud7b, Pcsk1, Rpgr, Trank1, Tpcn2, Il13ra1, Lypd8, Phospho1, Smim7, Arhgef28, Mbd5

Confidence D, positive mode of regulation (8):
Bcl2 Cdk4 Gata3 Hbb-y Il4 Mki67 Sparc Spi1

Transcription factor: Satb1 (special AT-rich sequence binding protein 1)
